Organism: Homo sapiens
Source: Harmonizome dataset Pathway Commons Protein-Protein Interactions
Set type: interacting protein
Association: protein-protein associations from low-throughput or high-throughput protein-protein interaction data
Measurement: association by data aggregation

Genes (14):
- CSNK2A1 (casein kinase 2 alpha 1)
- CSNK2A2 (casein kinase 2 alpha 2)
- CSNK2B (casein kinase 2 beta)
- CTNND1 (catenin delta 1)
- CTNND2 (catenin delta 2)
- EGFR (epidermal growth factor receptor)
- ERBB2 (erb-b2 receptor tyrosine kinase 2)
- ERBB3 (erb-b2 receptor tyrosine kinase 3)
- ERBB4 (erb-b2 receptor tyrosine kinase 4)
- FER (FER tyrosine kinase)
- FYN (FYN proto-oncogene, Src family tyrosine kinase)
- PTPN1 (protein tyrosine phosphatase non-receptor type 1)
- SRC (SRC proto-oncogene, non-receptor tyrosine kinase)
- UBC (ubiquitin C)

Gene list: PCDHB4
protocadherin beta 4. This gene is a member of the protocadherin beta gene cluster, one of three related gene clusters tandemly linked on chromosome five. The gene clusters demonstrate an unusual genomic organization similar to that of B-cell and T-cell receptor gene clusters. The beta cluster contains 16 genes and 3 pseudogenes, each encoding 6 extracellular cadherin domains and a cytoplasmic tail that deviates from others in the cadherin superfamily. The extracellular domains interact in a homophilic manner to specify differential cell-cell connections. Unlike the alpha and gamma clusters, the transcripts from these genes are made up of only one large exon, not sharing common 3' exons as expected. These neural cadherin-like cell adhesion proteins are integral plasma membrane proteins. Their specific functions are unknown but they most likely play a critical role in the establishment and function of specific cell-cell neural connections. [provided by RefSeq, Jul 2008] (NCBI Entrez Gene Database, 56131)
Link: http://www.ncbi.nlm.nih.gov/gene/56131
